Disease: Omenn syndrome
Species: Danio rerio
Database: Alliance of Genome Resources disease annotations
Description: A severe combined immunodeficiency that has material basis in the RAG1 and RAG2 genes on chromosome 11p and the Artemis gene on chromosome 10p. It is characterized by erythroderma, desquamation, alopecia, chronic diarrhea, failure to thrive, lymphadenopathy, and hepatosplenomegaly.
Identifier: DOID:0060010
Synonyms: combined immunodeficiency with hypereosinophilia; familial reticuloendotheliosis, with eosinophilia; Omenn's syndrome; Omenns syndrome; severe combined immunodeficiency with hypereosinophilia
Parent terms: is a syndrome; is a severe combined immunodeficiency; is a Eosinophilia
Evidence codes: IEA electronic annotation

Associated genes (6):
- psmb10 (proteasome 20S subunit beta 10): implicated via orthology, IEA based on PUP1 (Sce)
- rag2 (recombination activating gene 2): implicated via orthology, IEA based on RAG2 (Hsa), Rag2 (Mmu)
- psmb7 (proteasome 20S subunit beta 7): implicated via orthology, IEA based on PUP1 (Sce)
- rag1 (recombination activating 1): implicated via orthology, IEA based on RAG1 (Hsa), Rag1 (Mmu)
- dclre1c (DNA cross-link repair 1C, PSO2 homolog (S. cerevisiae)): implicated via orthology, IEA based on DCLRE1C (Hsa)
- psmb13a (proteasome 20S subunit beta 13a): implicated via orthology, IEA based on PUP1 (Sce)
